Angiofollicular lymph hyperplasia
Homo sapiens, Enrichr library Rare Diseases AutoRIF Gene Lists

Set type: genes associated with a disease
Resource: https://amp.pharm.mssm.edu/geneshot/

Genes (235):
CXCL13, CDK4, KL, PTEN, CD4, BRAF, NLRX1, RYR2, HMGA2, RSPH9, EGFR, ABO, CD34, POMC, PMP22, DNAJB11, CD68, BAX, RIOX2, TBK1, JAK3, CFLAR, SRL, MX1, PML,
CD79B, ADA2, CXCR5, STAT1, CD69, CDK6, GJB1, PCNA, IL6, ADA, LUM, KY, IRF4, TUBB3, NAGA, PDPN, CD74, MUM1, HIRA, MARS1, TYR, MKI67, POLI, LIF, VEGFC,
TNFSF13B, DSC3, RPL22, DSG3, DSC2, CA11, NAPB, MALL, GPI, MFN2, PNP, VEGFA, PTPN6, PDC, CPM, PDCD1LG2, VIP, HAMP, PAM, TBX21, ID1, XBP1, TLE5, MOS, ALK,
PRPF6, GHR, BAD, FCGR3B, POR, CCL21, AIP, FASLG, IRF1, CTNNB1, APOB, DSP, ASXL1, TNF, PRDM1, MOK, ST6GAL1, RAN, F2, AIDA, SOX11, CASP8, ADM, IL13, MPZ,
CX3CR1, SDC1, HP, ANG, C3, BCL6, DST, RHO, TGFBR2, DENND2B, MUSK, MSC, PAX5, MTOR, PPL, FDPS, REN, MMP14, CD27, NPS, CIC, GK, CD19, BCL2, ACD,
CDKN1B, NOTO, RYR3, CD86, A2ML1, PTS, MARCO, FAS, C6, MTDH, CNTF, ITCH, CD28, CD44, DNMT3A, EBP, ACE, CD200, ATM, CPTP, ERAS, STRADA, CD2, TRPM2, FGF2,
ARC, NUCLEOLIN, FADD, PAH, CCR7, PAK1, IGKV4-1, CLU, OSCAR, GAN, DSG1, CD7, JAK1, CYBB, CD40, TAT, CSF3R, BCR, CD1D, PTX3, RPE, LTA, PTGS2, STAT3, CD1A,
MSN, DSC1, MED6, PTPN11, CD38, CD274, FH, TGFB1, CD99, SKP2, SCT, RYR1, MPO, POLE, MAL, SPR, IL11, VHL, AGA, CD5, CD22, CCND1, BORA, APC, CD2AP,
CXCL10, ETS1, IDE, NIN, DAO, CD79A, ADAMTS13, KIT, MYC, CDA, PIP, CD36, LBP, IL6R, CAD, PDCD1, C2, NODAL, CFTR, ICAM1, HECA, MIP, UCHL1, RAC1, CR1,
CX3CL1, INA, SSB, SRI, IL21, BOLL, CDC73, CRP, IL10, IRF3
